# nucleobase transmembrane transporter activity

Organism: Homo sapiens
Source: Gene Ontology annotations
Aspect: molecular function
Evidence codes: IDA direct assay; TAS traceable author statement

Enables the transfer of a nucleobase, any nitrogenous base that is a constituent of a nucleoside, nucleotide, or nucleic acidfrom one side of a membrane to the other.

Genes annotated directly (3):
- SLC23A1 (solute carrier family 23 member 1): enables, TAS PMID:10395795
- SLC29A2 (solute carrier family 29 member 2): enables, IDA PMID:16214850; IDA PMID:21795683
- SLC29A3 (solute carrier family 29 member 3): enables, IDA PMID:19164483

Further genes annotated to more specific terms (8):
SLC25A5, SLC29A1, SLC43A3, SLC28A2, AQP9, SLC28A1, SLC28A3, SLC25A4

Identifier: GO:0015205
Parent terms: is a transmembrane transporter activity
Child terms with annotated genes: purine nucleobase transmembrane transporter activity (10); pyrimidine nucleobase transmembrane transporter activity (7); nucleobase:monoatomic cation symporter activity (4)
